Organism: Homo sapiens
Source: DIANA-TarBase v9

Targets supported by HITS-CLIP (325):
ZDHHC14, SLIT1, DCLK1, RTN3, ZMIZ1, CHL1, FHIP1B, TAGLN3, SYNGR1, GSPT1, SREBF2, RASL11B, WBP11, UNC5C, CHERP, NOLC1, TERF2IP, SLAIN2, DGAT2, CHGB, ARPC4-TTLL3, DLGAP4, SCN1A, SLC2A13, ALDH3A2,
BRSK1, MFN2, STAU2, REEP3, RECK, ENSG00000264058, HIVEP3, ZFR, NNAT, ENSG00000273217, ZFYVE1, MBD2, SUN1, PAXBP1, TRMT10C, ARHGEF7, SLITRK3, CDK19, PRRC2C, AQP4, DOP1A, NOS1, DNAH1, TAB2, DOCK4,
FRY, AHCYL1, KMT2C, SPIN1, TTLL7, ARHGAP26, VIM, GRM5, STARD3NL, DNAH9, ZNRD2, DOK6, KCNB2, MYO18A, ADIPOR1, RAB10, DGKG, ATN1, PTPRN2, DCTN1, ILF3, SLC31A1, BAG3, DGKH, MSMO1,
CNOT11, PRKN, ATP6V1A, RNPEPL1, CDH4, SUPT6H, HECTD4, YWHAB, CTSA, PNPLA6, HSD17B8, UBE4B, TANC2, EHD4, MAN2A2, PCNX3, NRXN3, EHD1, ENSG00000264813, PI4KA, NBAS, DDR1, MAPRE3, EXT2, SPAG9,
SORL1, PSMD4, POLR2C, ZNF84, FTL, ENSG00000288550, PPM1H, CSPP1, ADD3, UBA52, ZNF667, GPR12, KSR2, USP25, PEX19, EIF4A2, B3GALT1, HEATR5A, USP8, SPAST, MGA, SENP2, HYCC2, CRELD1, MCM2,
CEP350, VPS28, ECE1, VAMP4, SELENOT, CASTOR2, ERBIN, FAM89B, KALRN, PAQR6, ENSG00000285253, ACTN4, HK1, SLC25A44, IPO5, ATXN2L, KDM6A, GPM6A, R3HDM1, PLP1, ANXA6, PANX1, GNS, CENPH, RAB5A,
RHOB, HS6ST3, MAPK8IP3, PCDH7, SH3RF1, ACTR2, MPI, ASPA, RRM1, SCUBE2, MAP7D1, KRT222, EDEM2, USP33, PUF60, RNF24, AGFG1, CAMKK2, CDH13, NR2C1, NCOA6, IQSEC2, PHF21A, TACC1, DCC,
ACE, GNG4, GPI, ENO2, CLTB, ACTN2, HECW2, ARPC4, CD4, RAPGEF5, ASXL2, FRAS1, DAG1, GPC1, GPATCH8, BPTF, PRDM1, ENSG00000264324, RBMS1, REPS2, MRTFB, AKT3, PPP1R9A, SZT2, MTSS1,
PSMD12, COG7, MRPS30, CSRNP3, SOS1, TNPO3, PAPOLG, FOXJ3, KDM1A, PACS1, PTPRR, TCF4, CEP170, GLUL, SSU72, APLNR, MIA3, USP34, KLF10, ARHGAP23, USP28, DDX17, PPP2R5C, PTPN4, SRP68,
AP2B1, CRCP, ATP5PO, WDR91, TRAPPC2, RAB29, ZNF106, CHMP3, PHLDB2, FSTL4, TRIM23, CBX5, SLC6A15, KIF1A, HUWE1, GALK2, DST, PPFIBP2, ITPR1, RAB21, THRAP3, RMND5A, SNAP29, KIAA1549L, LIMCH1,
FAT3, CDC27, AMPH, ZNF703, USP22, TMEM276-ZFTRAF1, LINGO2, FMN2, GDI1, EFCAB14, LASP1, SPTAN1, ZNF141, PTPN9, MED6, PLCB3, NCAM2, DDI2, PIWIL2, NAV2, SLC1A1, ZNF451, CKAP5, SOX10, DOCK1,
SEC24C, ZNF280D, CREBL2, CH25H, VAMP2, ADRM1, FNDC3A, PRKCB, GRIN2A, ANAPC13, MAPK8IP2, ZBTB4, ZFTRAF1, CMTM4, ZNF770, UBE2E2, DNAJC8, TYK2, DRC11, GJA5, PRELP, PTK2B, SPOCK3, MARCKSL1, GPLD1,
RMDN1, EPB41L1, MAT2A, PTDSS2, MAP1B, PTDSS1, DAB2IP, FBXO30, HECTD1, KCNS1, MACF1, TMEM132A, MAGI2, ASTN1, ACACA, ALAD, MRAP2, USP24, MNT, NCOA5, GRM3, CAPZB, LRRC4, PIANP, SUSD4

Targets supported by HITS-CLIP, PAR-CLIP (33):
- ABHD2 (abhydrolase domain containing 2, acylglycerol lipase)
- ANKRD13A (ankyrin repeat domain 13A)
- AZI2 (5-azacytidine induced 2)
- CHD9 (chromodomain helicase DNA binding protein 9)
- COPG1 (coat protein complex I subunit gamma 1)
- CS (citrate synthase)
- DMXL1 (Dmx like 1)
- FNBP1 (formin binding protein 1)
- GTF3C4 (general transcription factor IIIC subunit 4)
- H6PD (hexose-6-phosphate dehydrogenase/glucose 1-dehydrogenase)
- INPP4A (inositol polyphosphate-4-phosphatase type I A)
- ITSN2 (intersectin 2)
- JADE1 (jade family PHD finger 1)
- MB21D2 (Mab-21 domain containing 2)
- MEF2D (myocyte enhancer factor 2D)
- NFE2L2 (NFE2 like bZIP transcription factor 2)
- OAS2 (2'-5'-oligoadenylate synthetase 2)
- PIAS1 (protein inhibitor of activated STAT 1)
- PITHD1 (PITH domain containing 1)
- PLXNB2 (plexin B2)
- PTBP3 (polypyrimidine tract binding protein 3)
- QSER1 (glutamine and serine rich 1)
- RALGAPB (Ral GTPase activating protein non-catalytic subunit beta)
- RAPGEF2 (Rap guanine nucleotide exchange factor 2)
- RAPGEF6 (Rap guanine nucleotide exchange factor 6)
- RC3H2 (ring finger and CCCH-type domains 2)
- RYBP (RING1 and YY1 binding protein)
- SH2D3C (SH2 domain containing 3C)
- SOX9 (SRY-box transcription factor 9)
- TOM1L2 (target of myb1 like 2 membrane trafficking protein)
- TRIM44 (TRIM family member 44)
- TSPOAP1 (TSPO associated protein 1)
- VAPB (VAMP associated protein B and C)

Targets supported by PAR-CLIP (569):
AAK1 AARS1 ABCF2 ACBD3 ACSL1 ACSL3 ACTA2 ADAM22 ADGRG6 AFF1 AFF4 AHCY AICDA AKAP10 AKAP11 AKIRIN2 AKT2 ALCAM AMZ2 ANAPC15 ANKHD1-EIF4EBP3 AP1G1 APOBEC3C APOL6 ARHGAP18
ARHGAP35 ARID3A ARIH1 ARPC5 ARPC5L ASH1L ATF7 ATF7IP ATP11B ATP2B1 ATP2C1 ATP6V0D1 ATP8A1 ATRN ATXN1 BAZ2A BBX BCL2 BICRA BIRC2 BLOC1S6 BRAF BRMS1L BROX BRPF3
BRWD1 BTG2 BTLA C1orf216 CACUL1 CALCOCO2 CAMSAP1 CAPN2 CARHSP1 CBL CBLB CBX1 CBX4 CCDC28B CCDC6 CCDC88A CCER1 CCND2 CCNK CCNT2 CCNYL1 CCSER2 CD48 CD59 CD74
CELF2 CEP290 CIP2A CLASP2 CLEC2D CLIP1 CLIP4 CLOCK CMTR1 CMTR2 CNGB1 CNOT4 CNOT8 CNST CNTNAP1 COL4A5 COPS2 CPEB4 CREB1 CSE1L CSNK2A1 CXXC5 CYLD CYP4F3 CYTIP
DCLRE1C DDHD1 DDX39A DDX3X DDX3Y DENND11 DEPDC5 DGKE DHX15 DIAPH1 DIMT1 DMTF1 DNAH6 DNM2 DNTTIP1 DOCK8 DSE DTX4 DUSP16 DUSP2 DUSP5 E2F7 ECT2 EEA1 EIF2S3
EIF3A EIF3D EIF4A1 EIF4G2 EIF4G3 EIF5A ELF4 ELK4 ELOA ENSG00000284773 ENY2 EP400 EPRS1 ERCC4 ERGIC2 ETNK1 FAM117A FAM120A FAM168A FAM168B FAM222B FANCF FANCM FBXO34 FBXW11
FCHSD2 FEM1B FGFR1 FHIP2A FLAD1 FMNL3 FNIP2 FOSL1 G3BP2 GCN1 GID4 GLCE GNA13 GNB1 GOLGA4 GOLPH3 GOPC GPAT3 GRN GTPBP1 GYG1 H2AX H2BC15 H4C5 HAPSTR1
HAS1 HASPIN HDAC5 HDHD3 HDLBP HEYL HIC2 HIPK2 HIVEP1 HLA-DQA1 HMCES HNRNPA2B1 HOOK3 HSPA4L HSPH1 IFFO2 IFI16 IFITM2 IFNAR1 IFNGR2 IFT20 IGF2BP2 IKZF1 IKZF3 IL10
IL15 IL6ST ING3 INKA2 INO80D IRF1 IRF4 JADE2 JARID2 JUND KAT6A KATNAL1 KCMF1 KCNJ2 KDM5C KIAA0040 KIAA2013 KIF23 KLF7 KLHL28 KPNA6 KRAS LAPTM4A LAPTM5 LARP1
LCOR LIN52 LITAF LMTK2 LOC128125822 LPO LRPPRC LTA LYST MACROH2A1 MAP3K11 MAP3K4 MAPK1IP1L MARK2 MAST2 MAST3 MAT2B MATR3 MBD6 MBNL1 MBNL3 MCM4 MCPH1 MDM2 MEX3C
MFN1 MIDEAS MIER1 MKI67 MKNK2 MMD MNMIP1 MPZL1 MRPL10 MSI2 MSL1 MT-CO1 MT-CO2 MT-CO3 MT-ND1 MT-ND4 MT-ND5 MTR MXD1 MYC MYLIP MYO1C NAT10 NCK2 NCOA1
NCOA2 NCR3LG1 NDUFA12 NDUFA7 NF1 NFAT5 NFIA NHLRC2 NPC1 NPRL2 NR3C1 NRBP1 NSL1 NUCKS1 NUFIP2 NUMB NUP153 NUP155 NUP205 NUP214 NUP98 OBSCN OCRL OGA OGT
OTUD4 OXA1L PAFAH1B1 PAICS PALM2AKAP2 PANK1 PAPOLA PARM1 PCBP1 PCNX1 PCYT1A PEA15 PEDS1-UBE2V1 PELI1 PEX26 PFDN2 PGLS PHC3 PHF20 PICALM PIK3C2A PIK3R1 PIK3R5 PIK3R6 PITX1
PIWIL1 PLAG1 PLEC PLK4 PML PNRC1 POLDIP2 POLR2L POLR3D POU2F1 POU2F2 PPARA PPARGC1B PPP1R11 PPP1R21 PPP2R1A PPP2R1B PPP6C PRC1 PRDM2 PRICKLE2 PRKAB2 PRKAR1A PRKCD PRMT5
PROSER1 PRP4K PRPF19 PRPF3 PSMB2 PSME4 PSMF1 PTAR1 PTPN1 PTPN12 PURA PYGO2 RAB11FIP1 RAB3GAP1 RAB5B RAF1 RAP2A RARS1 RASA1 RASGRP3 RASSF2 RBBP7 RBM23 RBM26 RBPJ
REL RERE REV3L RFX5 RHBDF2 RIC1 RIMKLA RIMOC1 RIT1 RLF RNASEK RNASEL RNF111 RNF181 RNF19A RNF38 RPIA RPL19 RPRD2 RPS14 RPS20 RREB1 RRM2B RSPRY1 RTN4
RUNX3 S100PBP SAMD1 SAMD4A SBNO1 SCRIB SCRN1 SEC16A SEC24B SECISBP2L SEPTIN11 SERINC3 SERPINB9 SETD2 SETD5 SF3A3 SFT2D2 SGK1 SGO1 SGPP2 SH2B1 SHOC2 SIN3B SLAMF6 SLC11A2
SLC12A5 SLC16A7 SLC2A1 SLC2A3 SLC5A6 SLC61A1 SMAD1 SMAD4 SMAP1 SMAP2 SMARCC1 SMC4 SMG1 SNAPC3 SNRNP200 SNRNP27 SNX1 SNX11 SNX25 SNX27 SON SP1 SPATA2 SPI1 SPPL3
SPRYD3 SRGN SRSF10 SRSF11 SRSF4 SSH1 SSH2 ST6GAL1 ST8SIA4 STAM2 STAT3 STIM1 STK38 STK4 STMP1 STRN4 STX6 STYX SUGT1 SUSD3 TAOK1 TBC1D17 TBL3 TCF12 TEFM
TEP1 TET3 TICAM1 TIFA TKFC TM9SF2 TMCC1 TMED10 TMEM102 TMEM123 TMEM131L TMF1 TMTC3 TNFAIP1 TNFAIP3 TNPO1 TNRC18 TNRC6A TNRC6B TNRC6C TOM1L1 TOP2A TOPBP1 TOR2A TPD52L2
TPM4 TRAPPC1 TRIM14 TRIM33 TRIM38 TRIM4 TRIO TRMT1L TSGA10IP TSLIG3C TTF2 TUBAL3 TWF1 UBAP2L UBE2G1 UCK2 UPF2 USF3 USP48 UTP4 VAMP3 VASH2 VAV2 VHL VKORC1
VKORC1L1 VPS13C VPS25 VPS54 WAC WARS2 WASF2 WASL WDR54 WHAMM WIZ XIAP YME1L1 YTHDC2 YTHDF2 YTHDF3 YWHAE ZBTB20 ZBTB22 ZBTB33 ZBTB37 ZBTB39 ZC3H12C ZCCHC24 ZDBF2
ZFP36L1 ZFP36L2 ZFYVE16 ZMAT3 ZMYND11 ZNF184 ZNF24 ZNF275 ZNF318 ZNF426 ZNF44 ZNF460 ZNF518B ZNF543 ZNF639 ZNF710 ZNF791 ZNFX1 ZUP1

microRNA: hsa-miR-1273h-5p
